GO term: ABC-type transporter activity
Species: Pseudomonas aeruginosa PAO1
Database: Gene Ontology annotations
Description: Primary active transporter characterized by two nucleotide-binding domains and two transmembrane domains. Uses the energy generated from ATP hydrolysis to drive the transport of a substance across a membrane.
Identifier: GO:0140359
Synonyms: ABC transporter; ABC-type efflux permease activity; ABC-type efflux porter activity; ABC-type transmembrane transporter activity; ABC-type uptake permease activity; ATP binding cassette transporter
Parent terms: is a ATPase-coupled transmembrane transporter activity
Child terms with annotated genes: ABC-type ferric iron transporter activity (1); ABC-type molybdate transporter activity (1); ABC-type phosphonate transporter activity (4); ABC-type polyamine transporter activity (16); ABC-type quaternary ammonium compound transporting activity (8); ABC-type sulfate transporter activity (4); ABC-type vitamin B12 transporter activity (3); ABC-type amino acid transporter activity (9); ABC-type heme transporter activity (1); ABC-type zinc transporter activity (1); ABC-type choline transporter activity (2); ABC-type alkanesulfonate transporter transporter activity (1); ABC-type carbohydrate transporter activity (1); ABC-type thiosulfate transporter activity (1)
Aspect: molecular function
Evidence codes: IBA biological aspect of ancestor; IEA electronic annotation

Genes annotated directly (4):
- spuF (polyamine transporter PotG): enables, IBA
- PA0206 (spermidine/putrescine ABC transporter ATP-binding protein): enables, IBA
- PA0603 (ABC transporter ATP-binding protein): enables, IBA; IEA
- PA0326 (ABC transporter ATP-binding protein): enables, IBA

Genes annotated directly: enables, IEA (26):
aprD hasD modC msbA nosY PA0860 PA1113 PA1386 PA1876 PA2341 PA2678 PA2811 PA3187 PA3228 PA3400 PA3401 PA3671 PA4038 PA4143 PA4222 PA4223 PA5230 PA5231 pvdE wzm
wzt

Further genes annotated to more specific terms (43):
- aotP (arginine/ornithine ABC transporter ATP-binding protein AotP)
- ccmA (cytochrome c biogenesis ATP-binding export protein CcmA)
- cobD (cobalamin biosynthesis protein CobD)
- cobQ (cobyric acid synthase)
- cysA (sulfate.thiosulfate ABC transporter ATP-binding protein CysA)
- cysT (sulfate transporter CysT)
- cysW (sulfate transporter CysW)
- hisP (histidine ABC transporter ATP-binding protein HisP)
- PA0204 (ABC transporter permease)
- PA0205 (ABC transporter permease)
- PA0324 (ABC transporter permease)
- PA0325 (ABC transporter permease)
- PA0605 (ABC transporter permease)
- PA1256 (amino acid ABC transporter ATP binding protein)
- PA1271 (tonB-dependent receptor)
- PA1339 (amino acid ABC transporter ATP binding protein)
- PA2350 (methionine ABC transporter ATP-binding protein)
- PA2761 (hypothetical protein)
- PA2762 (hypothetical protein)
- PA3236 (glycine betaine-binding protein)
- PA3252 (ABC transporter permease)
- PA3253 (ABC transporter permease)
- PA3314 (phosphonates ABC transporter ATP-binding protein)
- PA3316 (ABC transporter permease)
- PA3538 (ABC transporter ATP-binding protein)
- PA3891 (ABC transporter ATP-binding protein)
- PA3937 (taurine ABC transporter ATP-binding protein)
- PA4192 (ABC transporter ATP-binding protein)
- PA5074 (ABC transporter ATP-binding protein)
- PA5094 (ABC transporter ATP-binding protein)
- PA5152 (ABC transporter ATP-binding protein)
- PA5376 (ABC transporter ATP-binding protein)
- PA5388 (hypothetical protein)
- PA5503 (ABC transporter ATP-binding protein)
- phnC2
- phnE (phosphonate transporter PhnE)
- potA2
- potB (polyamine ABC transporter permease PotB)
- potC (polyamine ABC transporter permease PotC)
- sdaB (L-serine dehydratase)
- spuG (polyamine transporter PotH)
- spuH (polyamine transporter PotI)
- znuC (zinc transporter ZnuC)
